Pax
Homo sapiens, Harmonizome dataset MotifMap Predicted Transcription Factor Targets

Set type: transcription factor
Association: target gene-transcription factor associations predicted using known transcription factor binding site motifs
Measurement: association by computational motif search

Genes (9):
- ADRA2C (adrenoceptor alpha 2C)
- CHMP2B (charged multivesicular body protein 2B)
- INHBE (inhibin subunit beta E)
- LY9 (lymphocyte antigen 9)
- MECOM (MDS1 and EVI1 complex locus)
- MIR5702 (microRNA 5702)
- PRKAG1 (protein kinase AMP-activated non-catalytic subunit gamma 1)
- SLC35E4 (solute carrier family 35 member E4)
- TRAC (T cell receptor alpha constant)
